Organism: Homo sapiens
Source: Harmonizome dataset DisGeNET Gene-Disease Associations
Set type: disease
Association: gene-disease associations curated from genetic association studies
Measurement: genetic association by data aggregation from genome-wide association and other genetic association studies

Genes (117):
ABCB1, ACKR3, ACSL6, ACTL7A, ADIPOQ, ADRA1A, ADRA2B, AGA, ARHGEF10L, ARID3B, ARSA, ATP6V1E2, AVP, BAG1, BDNF, BRS3, C11orf21, C9orf72, CABLES1, CALR, CAPN10, CCDC102B, CD99, CNTF, COMT,
CPLX1, CPLX2, CSMD1, CXCR6, CYP2D6, DAO, DBH, DISC1, DLX4, DNTT, DRD2, DRD3, DRD4, DRD5, DTNBP1, EDNRA, EGR3, EIF4EBP1, FEZ1, FOXP2, GABRR1, GAD1, GAD2, GIGYF1, GPR42,
GRIA1, GRID1, GRIN1, HFE, HRH1, HRH3, HTR1B, HTR2A, IL18, IL1B, IPO8, ITIH1, KCNN3, KSR2, LMO7, LPAR2, LTN1, MAD1L1, MAOA, MCCC2, MED15, NEUROD2, NEUROG1, NOTCH4, NPAS2,
NPY, NR3C1, NRG1, NTRK1, PCDH11X, PCDH11Y, PCDH12, PDGFRB, PLA2G4A, PLCB4, PPM1K, PRKCA, PRODH, PVALB, RARB, RBM12, RGS6, RPN2, RTN3, SAFB, SAT1, SDCCAG8, SELENBP1, SERPINE1, SIRT5,
SLC1A1, SLC6A4, SNAP25, SNRNP70, SST, SSTR4, STX2, SULT4A1, TBC1D9, TBX1, TCF7L2, TF, THOP1, TMPRSS5, USH1G, UXS1, ZNF740

Set: Schizoaffective Disorder
A psychotic disorder that is characterized by recurring episodes of mood fluctuations and a loss of contact with reality. (Human Disease Ontology, DOID_5418)
Link: https://www.disgenet.org/browser/0/1/0/C0036337
